Prolonged bleeding after dental extraction
Homo sapiens, DisGeNET, all sources

UMLS: C1969572
Class: Pathologic Function

Score 0.1 to 0.3 (8):
- F2 (coagulation factor II, thrombin)
- F10 (coagulation factor X)
- F11 (coagulation factor XI)
- F13A1 (coagulation factor XIII A chain)
- F13B (coagulation factor XIII B chain)
- GP1BA (glycoprotein Ib platelet subunit alpha)
- GP1BB (glycoprotein Ib platelet subunit beta)
- GP9 (glycoprotein IX platelet)
